Malassezia restricta CBS 7877: curated Gene Ontology annotations
Source: UniProt-GOA
Evidence codes: EXP inferred from experiment; ISS sequence or structural similarity

plasma membrane (cellular component, GO:0005886)
- SKT5 (Chitin synthase regulator SKT5): located in, ISS

diacylglycerol lipase activity (molecular function, GO:0120516)
- LIP1 (Secreted mono- and diacylglycerol lipase LIP1): enables, EXP PMID:26298017
- LIP2 (Secreted mono- and diacylglycerol lipase LIP2): enables, EXP PMID:26298017
- LIP3 (Secreted triacylglycerol lipase LIP3): enables, EXP PMID:26298017
- LIP5 (Secreted triacylglycerol lipase LIP5): enables, ISS

monoacylglycerol lipase activity (molecular function, GO:0047372)
- LIP1: enables, EXP PMID:26298017
- LIP2: enables, EXP PMID:26298017
- LIP3: enables, EXP PMID:26298017
- LIP5: enables, ISS

triacylglycerol lipase activity (molecular function, GO:0004806)
- LIP3: enables, EXP PMID:26298017
- LIP5: enables, ISS
